ZNF347 (zinc finger protein 347)
Homo sapiens, ChEA3 tissue library, all tissues

Content: genes co-expressed with the factor in samples of this tissue

Co-expressed genes (300):
ZBTB8B, RP11-307A17.2, CA5A, TRIM73, CCDC122, FAM221A, MCF2L2, ZNF26, ZNF793, RPS6KA5, SAG, SLC35E3, WTIP, TSLIG3C, XPNPEP3, TCF23, PCDHA4, ADAMTSL3, ZNF556, HNRNPA1P54, C4orf36, TAF8, C5AR2, ZNF891, CHST12,
USHBP1, ASB3, MPV17L, RP5-1000K24.2, ZNF665, ZBTB8A, PGBD4, RPAP2, PKD1L2, CTD-2521M24.4, CMB9-22P13.1, ZBTB25, WDPCP, OLA1P3, ZNF37BP, RP11-286N22.8, TMEM212, C2orf81, AC156455.2, TTC7B, USP8, ZNF713, HINFP, ZNF850, AP4S1,
TCEANC2, C15orf40, C2orf92, ZNF382, ZNF506, FAM228B, SHISA9, GABPB2, ZNF70, LRRC57, MORN3, KCNE4, HCAR1, ZNF527, TRIM72, SCAND2P, CYSLTR1, MIPOL1, FTO, HELB, CYB5R5, FRK, METTL21A, PDE6A, HTN1,
ZNF814, CTC-281F24.3, TMEM213, ACOT11, INTU, ZNF774, RP11-586D19.1, ORC4, TMEM266, GTF2IRD2, KIAA1328, PCDHB1, OR7D2, ZNF383, FAM241A, MARVELD2, INO80C, SPATA6L, ODF2L, ZNF557, NPFFR1, RP11-153M7.3, CRX, ZNF8, FOXL2NB,
ALG14, TLCD2, TCAF2, RP1-34L19.1, OPHN1, SHOX, CFAP69, REXO1L1P, ZNF568, OPRD1, TSPAN10, GNRHR2, SLC9A4, HERC2P5, SLC25A16, CATSPERG, OPA3, GSTO2, PEX26, CACNA1D, CLN5, TMEM192, GEMIN6, CDKL5, ASTN2,
TOGARAM2, NEDD4, CFAP92, NUGGC, AGO3, FSIP2, YWHAQP5, ZNF563, AC073065.3, CNR2, CABP4, GRAMD4P3, ZNF445, DISP2, MORC4, SLC27A5, HERC2P8, DRC8, ZNF431, RILPL1, PACRGL, ZKSCAN3, IZUMO2, ASB18, FBXO48,
CFAP97D1, RPLP0P2, ATP9B, P2RX5-TAX1BP3, SFI1, FAM227A, SLC60A2, METTL2B, CCDC125, EYS, ABCA9, AC110926.4, MANSC1, ACBD7, ZC3H11D, TERB1, TMEM45A, BTBD7P1, ZNF519, SFT2D2, UBXN2A, RP11-566K19.12, ZNF791, BLOC1S6, RP11-10O17.1,
ZNF670-ZNF695, ADGRD2, RDH13, ZNF99, RP11-111M22.2, AP006285.1, AP006285.2, C2CD3, CCDC30, GPALPP1, SULT1B1, NCMAP, CEP43, PPP5D1P, AC000367.1, PAAF1, RP11-354K4.1, GOSR1, DAPK2, MPLKIP, PLA2G4C, MTRFR, PDZD7, ZNF674, RAD51D,
CEP76, SLC36A2, MTFMT, RP3-499B10.3, ARHGAP28, CATSPER2, NOPCHAP1, ATXN3, ZNF843, CEACAM22P, KB-1980E6.2, BCAS4, SPIRE2, KIR3DX1, ZNF273, RP11-455G16.1, RPP14, SFXN2, ATP1A4, PDE4C, ASPA, SLC25A45, ZDHHC24, HYKK, LINC02898,
CSPG4P12, LHFPL5, AP1M1, PGM5P2, PDCD6IPP2, GALR1, EFCAB12, RP11-38O23.4, CFAP54, AFMID, RP11-2I17.1, AL354828.2, ZNF397, CRPPA, CRYBB2P1, ZNF414, RP11-15G8.1, HOOK3, SH2D3A, LRCH3, NOL9, MYLK3, SPRYD4, LRIG2, ZNF726,
KLHL33, SBF2, ODAPH, RP11-551L14.4, LYPD5, ELOCP33, KCNMB1, FAAP24, ZNF785, MYO15A, GPR82, AL023806.1, KIF6, RP11-44F14.1, ZNF829, TMEM182, ZNF716, SLITRK5, ZNF470, KPNA5, C12orf60, IDO2, RNF115, YIPF4, PRR19,
MOGAT3, TMC2, TMEM116, AL353898.1, ZNF320, LRRC36, LINC02210, OLA1P2, TMEM236, WHAMMP3, RNFT2, RP11-153I24.5, ZC3H8, ZNF101, SPC25, F2RL3, ZNF154, CA5B, PTGR2, CCNB3P1, XRCC2, TFAP4, CLN3, FBXO27, TMEM68
